hatching variant WBPhenotype:0000048
Caenorhabditis elegans, WormEnrichr library RNAi Phenotypes WormBase 2018

Set type: genes associated with a phenotype

Genes (13):
ama-1, C36B1.14, ftt-2, oma-1, oma-2, par-5, rpb-11, rpb-2, rpb-3, rpb-7, rpb-8, ula-1, Y54E10BR.2
